microRNA set: RP11-31F15.1
Species: Homo sapiens
Database: miEAA, NPInter mature

microRNAs (1):
- hsa-miR-106a-3p
